absent sexual maturation
Mus musculus, Mouse Genome Informatics, Mammalian Phenotype annotations of single-gene genotypes

failure to initiate pubertal changes that result in achievement of full sexual capacity

Identifier: MP:0003379
Parent terms: is a abnormal sexual maturation

Genes whose perturbation gives this phenotype (2):
- Mmp14 (matrix metallopeptidase 14 (membrane-inserted)): Mmp14<tm1Hbh>/Mmp14<tm1Hbh> PMID:10520996
- Kiss1 (KiSS-1 metastasis-suppressor): Kiss1<tm1Coll>/Kiss1<tm1Coll> PMID:17563351
